# CDX4 (caudal type homeobox 4)

Organism: Homo sapiens
Source: ChEA3 tissue library, muscle
Content: genes co-expressed with the factor in samples of this tissue

Co-expressed genes (300):
LPCAT2BP, CXorf66, OR8H1, SPATA31D3, OR2J1, USP17L20, VN1R66P, RP11-211N8.6, USP17L6P, DUX4L19, ELL2P4, FMO8P, RP11-748H22.2, SAGE1, NOL8P1, RP11-42L13.3, U66059.29, RP11-497J7.4, ACTR3BP5, SPATA31A1, SPATA31E2P, SLC22A10, RP11-287F9.1, WDR64, OR8J2,
AC009091.1, SPATA31D1, TLK1P1, PABPC1P6, OPALIN, OR4C11, CNGA2, IL17A, SPATA31D2P, ZFRP1, SLC20A1P1, VN1R33P, BRD7P1, TRPM1, OR6C4, OR5M8, SLC22A8, ZNF92P2, OR4K1, CT47A11, CH17-13I23.1, RP13-238N7.2, OR51A4, NEUROD4, MAPK6P2,
SNX19P1, OR11H12, OR5T1, GUCY2F, SLC22A24, RBPJP7, GUCY2GP, OR4A46P, CUBNP3, RP11-15H7.2, CCER1, RP11-14J7.7, OR4G3P, TAS2R16, RP11-391J13.1, NXF2B, MAGEB4, NLRP14, AGGF1P9, REXO1L2P, RP11-56P9.10, TEX13D, OR5D3, SALL4P2, SPATA31A6,
HNF4GP1, GTF3AP6, CT476828.20, OR51A7, ACTL11P, AC079355.1, ADAM29, MARK2P4, AGGF1P10, S100A7A, CDK4P1, UPP2, C3P1, ZAN, SH2D4B, RP11-498M14.1, ADAD1, TRIM77BP, MZB1, OR4A21P, DUX4L26, KLHL1, RP1-172B20.6, OR5AP2, AC009299.4,
OR52A1, RP11-460G11.2, OR12D2, PPP1R10P1, POTEM, ANGPT4, TRIM60P13, CTAGE13P, RP11-466J24.1, RTL4, GOLGA8K, AC009263.2, CT476828.21, CT476828.5, SEMG2, AC005281.1, FRG2IP, C2orf69P2, RP11-353J17.3, ANKRD26P3, ELL2P3, C8orf74, TRIM67, FAM110D, RP11-526D8.7,
MROH2B, TPD52L3, OR5T3, DOCK11P1, MTCO3P39, PABPC1P13, DCAF8L2, OTOP2, CHRNB3, PPP4R3C, POU6F2, OR4G1P, MAPKAPK5P1, TEX13C, AC130464.1, LPA, SLC13A1, CLDN10, MAP3K19, OR4S2, MTCO1P9, GOLGA6L22, CTB-118P15.3, OR10C1, C4orf50,
NPAP1P6, CLUHP4, CHIA, CRISP1, MIPEPP2, FBXO43, PLCZ1, ATP13A4, RP11-216M21.9, AADACL2, RPSAP34, WBP11P1, RP11-25D10.2, SSX6P, WFDC8, HSF5, SMC1B, CACNA1F, RP11-331G2.6, ARHGAP42P4, CUBNP1, RP11-73B8.2, CTAGE10P, RBM22P6, CCR6,
SPZ1, SFTPB, NLRP13, LRRC37A11P, OPN5, GPRC6A, DEFB121, C2orf78, HYDIN, CALB1, CDC27P3, BOD1L2, AC009541.1, NCAN, GABRG3, UGT2A1, IDO2, RP11-606M12.1, AGGF1P2, C13orf42, RP11-809N15.3, SLC12A3, AC008132.13, RP11-355I22.8, IARS2P1,
FGL1, RP11-566K19.8, KIAA2012, ZNF971P, PTCHD3, CDC27P1, SNTG1, WASF5P, RP13-977E11.1, RBPJP2, TKTL2, TCHHL1, TTC39DP, EXOC7P1, REXO1L1P, PCDH11Y, MTCO1P1, LRIT2, USP17L9P, KCNK10, FAM9B, GNRHR2, STPG2, RP11-684B20.1, CASR,
LAMB4, KIF4B, POU2AF1, RP11-107P7.6, POTEC, RGSL1, PSG6, TBC1D29P, VN2R3P, GRID2, OR2J3, ST8SIA3, IYD, TMCO5A, KIR2DL4, RAB6C-AS1, ZNF716, DEFB118, RP11-10O17.1, SKINT1L, OR5M3, RP11-153M7.3, OR6D1P, RP11-511I11.2, TEX15,
DSG4, SLC22A25, OR51T1, PATE4, ZNF723, KSR2, OLA1P2, ABCA17P, ABCG5, GYG2P1, ABCA13, KCNMB3, FHAD1, TCP10L3, PACRGL, RFX4, ROCK1P1, AC018880.1, POTED, CETN1, TMEM212, OR8H3, RP11-74M13.4, GPR12, RP11-153I24.5,
GRIN2B, OR2T2, CRISP2, ELL2P2, GJA10, OFCC1, SAMD7, OTOR, SHC4, NOS2P3, ZNF788P, DCC, GABRA1, FUT9, ABCB11, SLC26A5, TARS2P1, CES5A, UGT8, PCSK5, CYB5R5, ZBTB8B, AC018717.2, PON3, PDZD9
